Organism: Danio rerio
Source: Gene Ontology annotations
Aspect: molecular function
Evidence codes: IBA biological aspect of ancestor; IDA direct assay; IEA electronic annotation

Genes annotated directly (2):
- dio3a (iodothyronine deiodinase 3a): enables, IDA PMID:25004091; IEA; IBA
- dio1 (iodothyronine deiodinase 1): enables, IEA; IBA

GO term: thyroxine 5'-deiodinase activity
Catalysis of the reaction: 3,3',5-triiodo-L-thyronine + iodide + acceptor + H+ = L-thyroxine + acceptor-H2.
Identifier: GO:0004800
Synonyms: outer ring-deiodinating pathway; thyroxine 5' deiodinase activity
Parent terms: is a oxidoreductase activity, acting on X-H and Y-H to form an X-Y bond
